Organism: Caenorhabditis elegans
Source: Alliance of Genome Resources disease annotations
Evidence codes: IEA electronic annotation

Associated genes (1):
- ttc-7 (TPR_REGION domain-containing protein;Tetratricopeptide repeat protein 7 N-terminal domain-containing protein): implicated via orthology, IEA based on TTC7A (Hsa)

Disease: multiple intestinal atresia
An intestinal disease characterized by the presence of numerous atresic segments in the small and large intestines that has material basis in homozygous or compound heterozygous mutation in the TTC7A gene on chromosome 2p21.
Identifier: DOID:14671
Synonyms: familial intestinal polyatresia syndrome; FIPA; gastrointestinal defects and immunodeficiency syndrome 1; GIDID1; MINAT; multiple gastrointestinal atresias
Parent terms: is a autosomal recessive disease; is a intestinal atresia; is a Gastrointestinal defects and immunodeficiency syndrome
